GO term: intracellular nitrogen homeostasis
Species: Mus musculus
Database: Gene Ontology annotations
Description: A homeostatic process involved in the maintenance of a steady state level of nitrogen within a cell.
Identifier: GO:0141067
Synonyms: cellular nitrogen homeostasis; nitrogen homeostasis
Parent terms: is a intracellular chemical homeostasis
Child terms with annotated genes: nitrogen utilization (2)
Aspect: biological process
Evidence codes: IMP mutant phenotype

Genes annotated directly (1):
- Abcc1 (ATP-binding cassette, sub-family C member 1): acts upstream of or within, IMP (part of response to lipopolysaccharide) PMID:17169333; IMP (part of response to angiotensin; occurs in aorta) PMID:17272743

Further genes annotated to more specific terms (2):
- Asl (argininosuccinate lyase)
- Glul (glutamate-ammonia ligase)
